negative regulation of protein tyrosine kinase activity (GO:0061099)
Mus musculus, miEAA, GO Annotations indirect mature

microRNAs (30):
mmu-miR-10a-5p, mmu-miR-34b-5p, mmu-miR-298-5p, mmu-miR-706, mmu-miR-17-5p, mmu-miR-709, mmu-miR-10b-5p, mmu-miR-19b-3p, mmu-miR-203-3p, mmu-miR-301b-3p, mmu-miR-669m-3p, mmu-miR-1953, mmu-miR-804, mmu-miR-340-5p, mmu-miR-3079-5p, mmu-miR-223-3p, mmu-miR-3089-5p, mmu-miR-339-5p, mmu-miR-9-5p, mmu-miR-467f, mmu-miR-290a-5p, mmu-miR-297a-5p, mmu-miR-292a-5p, mmu-miR-541-5p, mmu-miR-1199-5p,
mmu-miR-3082-5p, mmu-miR-1195, mmu-let-7b-5p, mmu-miR-26a-5p, mmu-miR-665-3p
